Elsahy-Waters syndrome
Homo sapiens, Alliance of Genome Resources disease annotations

A syndrome that is characterized by brachycephaly, facial asymmetry, marked hypertelorism, proptosis, blepharochalasis, midface hypoplasia, broad nose with concave nasal ridge, and prognathism; radicular dentin dysplasia with consequent obliterated pulp chambers, apical translucent cysts, recurrent infections, and early loss of teeth; vertebral fusions, particularly at C2-C3; and moderate mental retardation.

Identifier: DOID:0080631
Synonyms: Brachioskeletogenital Syndrome; branchioskeletogenital syndrome; BSG syndrome; ESWS; hypospadias, hypertelorism, upper lid coloboma, and mixed-type hearing loss
Parent terms: is a bone development disease; is a syndrome
Evidence codes: IAGP association of genotype and phenotype

Associated genes (1):
- CDH11 (cadherin 11): implicated, IAGP
